adenylylsulfate kinase activity
Candida tropicalis MYA-3404, Gene Ontology annotations

Catalysis of the reaction: adenosine 5'-phosphosulfate + ATP = 3'-phosphoadenylyl sulfate + ADP + H+.

Identifier: GO:0004020
Synonyms: adenosine-5'-phosphosulfate 3'-phosphotransferase activity; adenosine-5'-phosphosulphate 3'-phosphotransferase activity; adenylyl-sulfate kinase activity; adenylyl-sulphate kinase activity
Parent terms: is a kinase activity; is a phosphotransferase activity, alcohol group as acceptor
Aspect: molecular function
Evidence codes: IEA electronic annotation

Genes annotated directly (1):
- MET14 (adenylyl-sulfate kinase): enables, IEA
